Organism: Homo sapiens
Source: miEAA, NPInter mature

microRNAs (2):
- hsa-miR-22-3p
- hsa-miR-214-5p

microRNA set: ITPK1-AS1
